Organism: Homo sapiens
Source: DisGeNET, curated associations
Class: Finding

Associated genes (28):
- AR (androgen receptor): score 0.30; CTD; 1 papers
- BMAL1 (basic helix-loop-helix ARNT like 1): score 0.30; CTD; 1 papers
- CEBPA (CCAAT enhancer binding protein alpha): score 0.30; CTD; 1 papers
- CEBPB (CCAAT enhancer binding protein beta): score 0.30; CTD; 1 papers
- CCN2 (cellular communication network factor 2): score 0.30; CTD; 1 papers
- CYP17A1 (cytochrome P450 family 17 subfamily A member 1): score 0.30; CTD; 1 papers
- CYP19A1 (cytochrome P450 family 19 subfamily A member 1): score 0.30; CTD; 1 papers
- DHFR (dihydrofolate reductase): score 0.30; CTD; 1 papers
- ESR1 (estrogen receptor 1): score 0.30; CTD; 1 papers
- ESR2 (estrogen receptor 2): score 0.30; CTD; 1 papers
- FSHB (follicle stimulating hormone subunit beta): score 0.30; CTD; 1 papers
- NR5A2 (nuclear receptor subfamily 5 group A member 2): score 0.30; CTD; 1 papers
- LEP (leptin): score 0.30; CTD; 1 papers
- LEPR (leptin receptor): score 0.30; CTD; 1 papers
- LHB (luteinizing hormone subunit beta): score 0.30; CTD; 1 papers
- LIF (LIF interleukin 6 family cytokine): score 0.30; CTD; 1 papers
- MTHFR (methylenetetrahydrofolate reductase): score 0.30; CTD; 1 papers
- PAPPA (pappalysin 1): score 0.30; CTD; 1 papers
- MAPK1 (mitogen-activated protein kinase 1): score 0.30; CTD; 1 papers
- MAPK3 (mitogen-activated protein kinase 3): score 0.30; CTD; 1 papers
- PRL (prolactin): score 0.30; CTD; 1 papers
- SMO (smoothened, frizzled class receptor): score 0.30; CTD; 1 papers
- NR2F2 (nuclear receptor subfamily 2 group F member 2): score 0.30; CTD; 1 papers
- TP53 (tumor protein p53): score 0.30; CTD; 1 papers
- NR1I2 (nuclear receptor subfamily 1 group I member 2): score 0.30; CTD; 1 papers
- CACNA2D2 (calcium voltage-gated channel auxiliary subunit alpha2delta 2): score 0.30; CTD; 1 papers
- ADIPOR1 (adiponectin receptor 1): score 0.30; CTD; 1 papers
- ADIPOR2 (adiponectin receptor 2): score 0.30; CTD; 1 papers

Disease: Female sterility
UMLS: C0917730
